GO term: microautophagy
Species: Mus musculus
Database: Gene Ontology annotations
Description: A type of autophagy where cytosolic components are ingested by late endosomes, lysosomes or yeast-type lytic vacuoles by direct invagination of the compartment membrane without prior sequestration into an autophagosome. The engulfing membranes fuse, resulting in the lysosomal delivery of the cargo wrapped in a single membrane derived from the invaginated lysosomal membrane.
Identifier: GO:0016237
Parent terms: is a autophagy
Child terms with annotated genes: piecemeal microautophagy of the nucleus (18); late endosomal microautophagy (3)
Aspect: biological process
Evidence codes: IEA electronic annotation; IMP mutant phenotype; ISO sequence orthology; ISS sequence or structural similarity

Genes annotated directly (3):
- Atg4b (autophagy related 4B, cysteine peptidase): involved in, ISS; ISO
- Atg16l1 (autophagy related 16 like 1): involved in, IMP PMID:33586810; IEA; ISO
- Zfp418 (zinc finger protein 418): involved in, IMP PMID:33249983; ISS; IEA

Further genes annotated to more specific terms (20):
Atg12, Atg13, Atg2a, Atg2b, Atg4a, Atg4c, Atg4d, Atg5, Atg7, Atg9a, Atg9b, Hspa8, Rb1cc1, Snx30, Snx7, Ulk1, Ulk2, Ulk3, Vps4a, Vps4b
